# lymph

Organism: Homo sapiens
Source: Harmonizome dataset TISSUES Text-mining Tissue Protein Expression Evidence Scores
Set type: tissue
Association: protein-tissue associations from automated text-mining of biomedical literature
Measurement: association by text-mining

A clear, watery, sometimes faintly yellowish fluid derived from body tissues that contains white blood cells and circulates throughout the lymphatic system, returning to the venous bloodstream through the thoracic duct. Lymph acts to remove bacteria and certain proteins from the tissues, transport fat from the small intestine, and supply mature lymphocytes to the blood. (BRENDA Tissue and Enzyme Source Ontology, BTO_0000855)

Genes (311):
ALB, VEGFC, LYVE1, LPA, PROX1, CD4, APOB, CD79A, LPL, SIRPA, PDPN, RDH11, FLT4, APOA4, MBTPS1, APOE, SCN10A, CCR7, S1PR1, KNG1, APOA1, CCL21, SELL, FOXC2, PNLIP,
ITGAM, PIH2, ICAM1, CD44, IL2, PTPRC, CD5, ALPP, TNF, NODAL, MPO, APOA2, ERBB2, ALPG, ALPL, VEGFA, CD1B, CLEC1B, SMUG1, ITGAL, APOC3, TBXAS1, CTSC, TP53, SLIT3,
INS, PGR, AMY2A, ALPI, ZNF135, LUM, MYDGF, RGL1, SST, LCAT, PARP10, CD86, SOD2, VIP, HBA1, CEL, HBA2, IL6, IL1B, FN1, CD80, ELANE, FTL, RALB, F2,
FTH1, CDKN2A, SPNS2, MADCAM1, CCR6, TF, REN, SPRR2B, SERPINC1, CD34, SPHK2, TMEM102, ACP3, FCGRT, PLA2G1B, CDH1, CCL19, PRNP, GIP, F8, STAB2, CSF2, MLX, THY1, RNF26,
ESR1, CDH5, SCARB2, APOL3, HPSE, TSPO, APP, S1PR5, TMEM11, TMEM176A, TAC1, CXCL13, ITGAE, CLEC9A, HLA-B, SIPA1, TAC3, TRIM44, PLA2G3, ECSIT, VWA5A, SCARB1, LTF, GUSB, CTXN1,
CD36, MTTP, NT5E, SERPINA2, CDC37L1, CD58, G3BP2, F3, TLR7, ACOT2, AFF2, GLYCAM1, ITGA4, PIK3C2A, CD6, TRIM37, CSN1S1, CCL20, CD40, MOGAT3, LDHA, PDXK, NPPA, HPR, TG,
KRT19, KLHL27, TMEM176B, DESI2, HMGB1, CYGB, ST6GAL1, EMILIN1, SLC22A17, APOC2, LYZ, APOL2, GCG, ACE, B3GAT1, CD1C, EGFR, GOT2, ANGPT2, LBP, HP, DNAH8, LAMP3, CASZ1, PCNA,
NUDT2, CYP7A1, MOGAT2, VWF, EPN1, RBP1, ITIH2, ATAD2, IFNA1, AQP1, ITGA5, CADM1, PLA2G2D, NRAS, SELE, CORO1C, AFP, CCBE1, TLR4, TGFB1, ST3GAL1, CFP, MTDH, CAT, SGO1,
PNMA2, IFNLR1, CCR4, FOXP3, MANF, NCAM1, LCP2, MOGAT1, PHYH, CCK, MB, NOS3, ITIH1, LY75, MMP2, PGF, PLTP, GOT1, CRNN, PTEN, HRAS, PTP4A3, CD68, ARMC9, BLOC1S6,
MLH1, TRIM29, SLC5A7, IGHV1-2, PPP2R1B, VEGFB, LAMTOR5, C1S, FSCN3, PLG, MMP9, CXCL17, IL2RA, CCR5, CD19, CD74, IL1A, SOD3, HHAT, REEP5, FSCN2, PSMA7, SELP, KRAS, GAST,
CAV2, BCL2, ST3GAL4, EBAG9, HECA, RPAP3, CETP, IGF1, DLEC1, WFDC2, POLG2, TLR8, ACER3, GPI, VAV1, FSCN1, TERF2, SPAG5, EMP3, DBH, BAG5, LAPTM4B, EDA, CALCA, SDC1,
CD69, LGALS3BP, ITIH3, ABCA1, C5AR1, PRB3, PF4V1, SKP2, IL4, TGFA, BSG, CD83, LDLR, SLPI, AKR1D1, MYD88, CMC1, SPHK1, CD27, TYMP, TBX21, H1-10, F7, SLC25A16, KRT20,
CPA2, IGFBP2, CA9, CTSD, CR1, KAT8, GATA3, HMGCR, PLOD1, RAC3, RAC1
